# GLYCATED HEMOGLOBIN LEVELS

Organism: Homo sapiens
Source: Enrichr library GWAS Catalog 2025
Set type: genes mapped to variants associated with a trait
Resource: https://www.ebi.ac.uk/gwas

Genes (148):
- ERAL1 (Era like 12S mitochondrial rRNA chaperone 1)
- MINDY3 (MINDY lysine 48 deubiquitinase 3)
- G6PD (glucose-6-phosphate dehydrogenase)
- G6PC2 (glucose-6-phosphatase catalytic subunit 2)
- ARHGAP42 (Rho GTPase activating protein 42)
- ANK1 (ankyrin 1)
- SH2B3 (SH2B adaptor protein 3)
- ATAD2B (ATPase family AAA domain containing 2B)
- UNC5D (unc-5 netrin receptor D)
- GAD2 (glutamate decarboxylase 2)
- C2CD2L (C2CD2 like)
- MTNR1B (melatonin receptor 1B)
- KCNQ1 (potassium voltage-gated channel subfamily Q member 1)
- SIX2 (SIX homeobox 2)
- CNTN5 (contactin 5)
- FNDC3B (fibronectin type III domain containing 3B)
- SLC2A2 (solute carrier family 2 member 2)
- HK1 (hexokinase 1)
- SMIM1 (small integral membrane protein 1 (Vel blood group))
- SPTA1 (spectrin alpha, erythrocytic 1)
- PPIL6 (peptidylprolyl isomerase like 6)
- SLC25A47 (solute carrier family 25 member 47)
- NFKBIL1 (NFKB inhibitor like 1)
- ARK2N (arkadia (RNF111) N-terminal like PKA signaling regulator 2N)
- VPS13A (vacuolar protein sorting 13 homolog A)
- NR1H3 (nuclear receptor subfamily 1 group H member 3)
- CDH1 (cadherin 1)
- CARMIL1 (capping protein regulator and myosin 1 linker 1)
- TUBGCP3 (tubulin gamma complex component 3)
- FOXN3 (forkhead box N3)
- FN3K (fructosamine 3 kinase)
- ARAP1 (ArfGAP with RhoGAP domain, ankyrin repeat and PH domain 1)
- SHBG (sex hormone binding globulin)
- CDT1 (chromatin licensing and DNA replication factor 1)
- G6PC3 (glucose-6-phosphatase catalytic subunit 3)
- INS (insulin)
- ARPC1A (actin related protein 2/3 complex subunit 1A)
- ASB15 (ankyrin repeat and SOCS box containing 15)
- VHLL (VHL like)
- STAC3 (SH3 and cysteine rich domain 3)
- CCT3 (chaperonin containing TCP1 subunit 3)
- PTPN11 (protein tyrosine phosphatase non-receptor type 11)
- TMEM79 (transmembrane protein 79)
- HMG20A (high mobility group 20A)
- CTU2 (cytosolic thiouridylase subunit 2)
- CDC123 (cell division cycle 123)
- GAB3 (GRB2 associated binding protein 3)
- ZFP36L2 (ZFP36 like 2 zinc finger CCCH-type)
- SGF29 (SAGA complex associated factor 29)
- MYB (MYB proto-oncogene, transcription factor)
- ARHGAP25 (Rho GTPase activating protein 25)
- SCRN3 (secernin 3)
- OR51E2 (olfactory receptor family 51 subfamily E member 2)
- CD99L2 (CD99 molecule like 2)
- GCK (glucokinase)
- CYBA (cytochrome b-245 alpha chain)
- SLC30A8 (solute carrier family 30 member 8)
- PFKM (phosphofructokinase, muscle)
- FADS3 (fatty acid desaturase 3)
- PDX1 (pancreatic and duodenal homeobox 1)
- SYN2 (synapsin II)
- SPTB (spectrin beta, erythrocytic)
- FOXN2 (forkhead box N2)
- TMC8 (transmembrane channel like 8)
- NSDHL (NAD(P) dependent 3-beta-hydroxysteroid dehydrogenase NSDHL)
- DNLZ (DNL-type zinc finger)
- SENP1 (SUMO specific peptidase 1)
- HBS1L (HBS1 like translational GTPase)
- FTO (FTO alpha-ketoglutarate dependent dioxygenase)
- S1PR3 (sphingosine-1-phosphate receptor 3)
- CEP104 (centrosomal protein 104)
- FADS1 (fatty acid desaturase 1)
- GAS6 (growth arrest specific 6)
- ADAMTS7 (ADAM metallopeptidase with thrombospondin type 1 motif 7)
- PSMD13 (proteasome 26S subunit, non-ATPase 13)
- GIPR (gastric inhibitory polypeptide receptor)
- INS-IGF2 (INS-IGF2 readthrough)
- HBM (hemoglobin subunit mu)
- MTAP (methylthioadenosine phosphorylase)
- PHB2 (prohibitin 2)
- NAA25 (N-alpha-acetyltransferase 25, NatB auxiliary subunit)
- PDCD5 (programmed cell death 5)
- SIRT3 (sirtuin 3)
- CITED2 (Cbp/p300 interacting transactivator with ED-rich tail 2)
- MLXIPL (MLX interacting protein like)
- TMC6 (transmembrane channel like 6)
- FREM3 (FRAS1 related extracellular matrix 3)
- HBA2 (hemoglobin subunit alpha 2)
- ATP2B4 (ATPase plasma membrane Ca2+ transporting 4)
- HACD3 (3-hydroxyacyl-CoA dehydratase 3)
- KLF4 (KLF transcription factor 4)
- FAM234A (family with sequence similarity 234 member A)
- KL (klotho)
- TCF7L2 (transcription factor 7 like 2)
- FN3KRP (fructosamine 3 kinase related protein)
- SPC25 (SPC25 component of NDC80 kinetochore complex)
- ADCY5 (adenylate cyclase 5)
- FADS2 (fatty acid desaturase 2)
- PSEN1 (presenilin 1)
- USP4 (ubiquitin specific peptidase 4)
- ZNF311 (zinc finger protein 311)
- DGKB (diacylglycerol kinase beta)
- BET1L (Bet1 golgi vesicular membrane trafficking protein like)
- CERS2 (ceramide synthase 2)
- A4GALT (alpha 1,4-galactosyltransferase (P1PK blood group))
- SLC20A2 (solute carrier family 20 member 2)
- ABCD1 (ATP binding cassette subfamily D member 1)
- STIMATE-MUSTN1 (STIMATE-MUSTN1 readthrough)
- ABO (ABO, alpha 1-3-N-acetylgalactosaminyltransferase and alpha 1-3-galactosyltransferase)
- RIPOR2 (RHO family interacting cell polarization regulator 2)
- SOX30 (SRY-box transcription factor 30)
- EGF (epidermal growth factor)
- AMPD3 (adenosine monophosphate deaminase 3)
- FDPS (farnesyl diphosphate synthase)
- RGS11 (regulator of G protein signaling 11)
- PIEZO1 (piezo type mechanosensitive ion channel component 1 (Er blood group))
- HFE (homeostatic iron regulator)
- PFAS (phosphoribosylformylglycinamidine synthase)
- ITGAD (integrin subunit alpha D)
- ATXN2 (ataxin 2)
- STIMATE (STIM activating enhancer)
- HBB (hemoglobin subunit beta)
- OR2B6 (olfactory receptor family 2 subfamily B member 6)
- SMG5 (SMG5 nonsense mediated mRNA decay factor)
- IQCJ-SCHIP1 (IQCJ-SCHIP1 readthrough)
- MYO9B (myosin IXB)
- RMI2 (RecQ mediated genome instability 2)
- IGF2BP2 (insulin like growth factor 2 mRNA binding protein 2)
- CDKAL1 (CDKAL1 threonylcarbamoyladenosine tRNA methylthiotransferase)
- RBM38 (RNA binding motif protein 38)
- VSX1 (visual system homeobox 1)
- OR52N2 (olfactory receptor family 52 subfamily N member 2)
- HLA-DQA2 (major histocompatibility complex, class II, DQ alpha 2)
- CDH3 (cadherin 3)
- RAI1 (retinoic acid induced 1)
- TRIB1 (tribbles pseudokinase 1)
- GPX6 (glutathione peroxidase 6)
- RAB10 (RAB10, member RAS oncogene family)
- TMBIM1 (transmembrane BAX inhibitor motif containing 1)
- ATP11A (ATPase phospholipid transporting 11A)
- SYF2 (SYF2 pre-mRNA splicing factor)
- ABCB11 (ATP binding cassette subfamily B member 11)
- HAVCR1 (hepatitis A virus cellular receptor 1)
- CTAG2 (cancer/testis antigen 2)
- PNKD (PNKD metallo-beta-lactamase domain containing)
- RREB1 (ras responsive element binding protein 1)
- SIX3 (SIX homeobox 3)
- TMPRSS6 (transmembrane serine protease 6)
